Organism: Mus musculus
Source: NCI-Nature Pathway Interaction Database, Enrichment Map gene sets
Note: members projected from human orthologs

Genes (33):
- Irs2 (insulin receptor substrate 2)
- Rap1a (Rap1a member of RAS oncogene family)
- Rapgef1 (Rap guanine nucleotide exchange factor (GEF) 1)
- Gab1 (growth factor receptor bound protein 2-associated protein 1)
- Nfkb1 (nuclear factor of kappa light polypeptide gene enhancer in B cells 1, p105)
- Crkl (Crk like proto-oncogene, adaptor protein)
- Inpp5d (inositol polyphosphate-5-phosphatase D)
- Ptpn11 (protein tyrosine phosphatase, non-receptor type 11)
- Stat5b (signal transducer and activator of transcription 5B)
- Sh2b3 (SH2B adaptor protein 3)
- Epo (erythropoietin)
- Tec (tec protein tyrosine kinase)
- Grb2 (growth factor receptor bound protein 2)
- Btk (Bruton agammaglobulinemia tyrosine kinase)
- Socs3 (suppressor of cytokine signaling 3)
- Bcl2 (B cell leukemia/lymphoma 2)
- Pik3r1 (phosphoinositide-3-kinase regulatory subunit 1)
- Jak2 (Janus kinase 2)
- Stat5a (signal transducer and activator of transcription 5A)
- Stat1 (signal transducer and activator of transcription 1)
- Shc1 (src homology 2 domain-containing transforming protein C1)
- Epor (erythropoietin receptor)
- Sos1 (SOS Ras/Rac guanine nucleotide exchange factor 1)
- Plcg1 (phospholipase C, gamma 1)
- Vav2 (vav guanine nucleotide exchange factor 2)
- Mapk8 (mitogen-activated protein kinase 8)
- Plcg2 (phospholipase C, gamma 2)
- Lyn (Lyn proto-oncogene, Src family tyrosine kinase)
- Ptpn6 (protein tyrosine phosphatase, non-receptor type 6)
- Hras (Hras proto-oncogene, GTPase)
- Bcl2l1 (BCL2-like 1)
- Mapk14 (mitogen-activated protein kinase 14)
- Cbl (Cbl proto-oncogene)

Pathway: EPO signaling pathway
